Organism: Homo sapiens
Source: SMPDB, Enrichment Map gene sets

Genes (29):
- PTGDS (prostaglandin D2 synthase)
- CYP4F2 (cytochrome P450 family 4 subfamily F member 2)
- ALOX15 (arachidonate 15-lipoxygenase)
- PLA2G4B (phospholipase A2 group IVB)
- CYP4A11 (cytochrome P450 family 4 subfamily A member 11)
- GPX1 (glutathione peroxidase 1)
- CBR1 (carbonyl reductase 1)
- PTGES (prostaglandin E synthase)
- CYP4F3 (cytochrome P450 family 4 subfamily F member 3)
- CYP2E1 (cytochrome P450 family 2 subfamily E member 1)
- PTGS2 (prostaglandin-endoperoxide synthase 2)
- LTA4H (leukotriene A4 hydrolase)
- LTC4S (leukotriene C4 synthase)
- EPHX2 (epoxide hydrolase 2)
- TBXAS1 (thromboxane A synthase 1)
- AKR1C3 (aldo-keto reductase family 1 member C3)
- ALOX15B (arachidonate 15-lipoxygenase type B)
- ALOX12 (arachidonate 12-lipoxygenase, 12S type)
- PTGIS (prostaglandin I2 synthase)
- PTGS1 (prostaglandin-endoperoxide synthase 1)
- CYP2J2 (cytochrome P450 family 2 subfamily J member 2)
- ALOX12B (arachidonate 12-lipoxygenase, 12R type)
- CYP4F8 (cytochrome P450 family 4 subfamily F member 8)
- GGT1 (gamma-glutamyltransferase 1)
- CYP2B6 (cytochrome P450 family 2 subfamily B member 6)
- PRXL2B (peroxiredoxin like 2B)
- CYP2C8 (cytochrome P450 family 2 subfamily C member 8)
- ALOX5 (arachidonate 5-lipoxygenase)
- CYP2U1 (cytochrome P450 family 2 subfamily U member 1)

Pathway: Arachidonic Acid Metabolism
Identifier: SMP0000075
